# type I activin receptor binding

Organism: Bos taurus
Source: Gene Ontology annotations
Aspect: molecular function
Evidence codes: IEA electronic annotation

Binding to a type I activin receptor.

Genes annotated directly (2):
- NODAL (nodal growth differentiation factor): enables, IEA
- CRIPTO (cripto, EGF-CFC family member): enables, IEA

Identifier: GO:0070698
Parent terms: is a activin receptor binding
